Organism: Mus musculus
Source: DIANA-TarBase v9

Targets supported by HITS-CLIP (1):
Agfg1

microRNA: mmu-miR-7677-3p
